uracil transport
Saccharomyces cerevisiae S288C, Gene Ontology annotations

The directed movement of uracil, 2,4-dioxopyrimidine, into, out of or within a cell, or between cells, by means of some agent such as a transporter or pore.

Identifier: GO:0015857
Parent terms: is a pyrimidine nucleobase transport
Child terms with annotated genes: uracil transmembrane transport (3)
Aspect: biological process
Evidence codes: IDA direct assay

Genes annotated directly (1):
- FUR4 (uracil permease): involved in, IDA PMID:8948441

Further genes annotated to more specific terms (2):
- DAL4 (allantoin permease)
- FUI1 (uridine permease)
